# Sox9 (SRY (sex determining region Y)-box 9)

Organism: Mus musculus
Source: TransmiR v3, ChIP-seq

Level 1: binding at a predicted promoter (93):
mmu-mir-101c, mmu-mir-106b, mmu-mir-107, mmu-mir-12180, mmu-mir-12185, mmu-mir-12186, mmu-mir-12188, mmu-mir-12191, mmu-mir-12193, mmu-mir-12195, mmu-mir-12196, mmu-mir-12197, mmu-mir-12202, mmu-mir-12203, mmu-mir-12205, mmu-mir-12206, mmu-mir-125b-1, mmu-mir-1271, mmu-mir-129-1, mmu-mir-135b, mmu-mir-138-2, mmu-mir-1843a, mmu-mir-188, mmu-mir-1893, mmu-mir-1904,
mmu-mir-1942, mmu-mir-1945, mmu-mir-1946b, mmu-mir-1970b, mmu-mir-1970c, mmu-mir-203b, mmu-mir-204, mmu-mir-221, mmu-mir-222, mmu-mir-23b, mmu-mir-24-1, mmu-mir-25, mmu-mir-27b, mmu-mir-3083b, mmu-mir-3086, mmu-mir-335, mmu-mir-337, mmu-mir-342, mmu-mir-3473d, mmu-mir-350, mmu-mir-362, mmu-mir-484, mmu-mir-500, mmu-mir-501, mmu-mir-5103,
mmu-mir-5104b, mmu-mir-5119, mmu-mir-532, mmu-mir-540, mmu-mir-5615-1, mmu-mir-5620, mmu-mir-5627, mmu-mir-582, mmu-mir-6236, mmu-mir-6338, mmu-mir-6344, mmu-mir-6369, mmu-mir-6385, mmu-mir-6391, mmu-mir-665, mmu-mir-6769b, mmu-mir-688, mmu-mir-6896, mmu-mir-6927, mmu-mir-6930, mmu-mir-6941, mmu-mir-695, mmu-mir-6963, mmu-mir-7001, mmu-mir-7012,
mmu-mir-7018, mmu-mir-7048, mmu-mir-7050, mmu-mir-7053, mmu-mir-7057, mmu-mir-7085, mmu-mir-711, mmu-mir-7653, mmu-mir-7658, mmu-mir-7668, mmu-mir-7676-2, mmu-mir-7687, mmu-mir-7688, mmu-mir-8095, mmu-mir-8107, mmu-mir-8109, mmu-mir-8115, mmu-mir-93

Level 2: binding at a promoter supported by high-throughput data (236):
mmu-let-7a-1, mmu-let-7a-2, mmu-let-7d, mmu-let-7f-1, mmu-let-7f-2, mmu-let-7g, mmu-mir-100, mmu-mir-101b, mmu-mir-103-2, mmu-mir-1191a, mmu-mir-1192, mmu-mir-1198, mmu-mir-128-1, mmu-mir-1291, mmu-mir-1306, mmu-mir-143, mmu-mir-145a, mmu-mir-146a, mmu-mir-148b, mmu-mir-149, mmu-mir-151, mmu-mir-15a, mmu-mir-15b, mmu-mir-16-1, mmu-mir-16-2,
mmu-mir-1839, mmu-mir-1843b, mmu-mir-186, mmu-mir-1894, mmu-mir-1929, mmu-mir-1931, mmu-mir-1934, mmu-mir-1938, mmu-mir-1943, mmu-mir-1956, mmu-mir-1958, mmu-mir-1960, mmu-mir-1967, mmu-mir-1981, mmu-mir-1982, mmu-mir-199a-1, mmu-mir-199b, mmu-mir-1b, mmu-mir-200a, mmu-mir-200b, mmu-mir-203, mmu-mir-207, mmu-mir-210, mmu-mir-2139, mmu-mir-219b,
mmu-mir-21a, mmu-mir-22, mmu-mir-26a-2, mmu-mir-26b, mmu-mir-29a, mmu-mir-29b-1, mmu-mir-29b-2, mmu-mir-29c, mmu-mir-301a, mmu-mir-3057, mmu-mir-3061, mmu-mir-3064, mmu-mir-3066, mmu-mir-3069, mmu-mir-3077, mmu-mir-3084-1, mmu-mir-3084-2, mmu-mir-3091, mmu-mir-30a, mmu-mir-30c-1, mmu-mir-30c-2, mmu-mir-30d, mmu-mir-30e, mmu-mir-3101, mmu-mir-3113,
mmu-mir-3154, mmu-mir-320, mmu-mir-339, mmu-mir-343, mmu-mir-345, mmu-mir-3473g, mmu-mir-3535, mmu-mir-3569, mmu-mir-3572, mmu-mir-3618, mmu-mir-423, mmu-mir-429, mmu-mir-491, mmu-mir-5100, mmu-mir-5106, mmu-mir-5107, mmu-mir-5113, mmu-mir-5116, mmu-mir-5121, mmu-mir-5122, mmu-mir-5123, mmu-mir-5124a, mmu-mir-5125, mmu-mir-5130, mmu-mir-5131,
mmu-mir-5133, mmu-mir-5134, mmu-mir-546, mmu-mir-5617, mmu-mir-5618, mmu-mir-5619, mmu-mir-5621, mmu-mir-5623, mmu-mir-5710, mmu-mir-6359, mmu-mir-6371, mmu-mir-6402, mmu-mir-6403, mmu-mir-6418, mmu-mir-6541, mmu-mir-664, mmu-mir-677, mmu-mir-687, mmu-mir-6898, mmu-mir-6899, mmu-mir-6900, mmu-mir-6904, mmu-mir-6905, mmu-mir-6907, mmu-mir-6910,
mmu-mir-6911, mmu-mir-6912, mmu-mir-6913, mmu-mir-6916, mmu-mir-6920, mmu-mir-6929, mmu-mir-693, mmu-mir-6931, mmu-mir-6937, mmu-mir-6942, mmu-mir-6943, mmu-mir-6945, mmu-mir-6946, mmu-mir-6951, mmu-mir-6952, mmu-mir-6958, mmu-mir-6959, mmu-mir-6962, mmu-mir-6964, mmu-mir-6965, mmu-mir-6966, mmu-mir-6967-1, mmu-mir-6967-2, mmu-mir-6968, mmu-mir-697,
mmu-mir-6970, mmu-mir-6971, mmu-mir-6975, mmu-mir-6979, mmu-mir-6984, mmu-mir-6986, mmu-mir-6987, mmu-mir-6988, mmu-mir-6992, mmu-mir-6994, mmu-mir-6997, mmu-mir-6998, mmu-mir-7000, mmu-mir-7008, mmu-mir-7009, mmu-mir-7013, mmu-mir-7016, mmu-mir-7017, mmu-mir-702, mmu-mir-7020, mmu-mir-7021, mmu-mir-7024, mmu-mir-7026, mmu-mir-7027, mmu-mir-7028,
mmu-mir-7030, mmu-mir-7033, mmu-mir-7036a, mmu-mir-7036b, mmu-mir-7037, mmu-mir-7038, mmu-mir-704, mmu-mir-7041, mmu-mir-7042, mmu-mir-7052, mmu-mir-7060, mmu-mir-7061, mmu-mir-7067, mmu-mir-7068, mmu-mir-707, mmu-mir-7070, mmu-mir-7071, mmu-mir-7073, mmu-mir-7075, mmu-mir-7079, mmu-mir-7081, mmu-mir-7082, mmu-mir-7087, mmu-mir-709, mmu-mir-7090,
mmu-mir-7115, mmu-mir-7119, mmu-mir-719, mmu-mir-7219, mmu-mir-7225, mmu-mir-7227, mmu-mir-7237, mmu-mir-744, mmu-mir-761, mmu-mir-7648, mmu-mir-7649, mmu-mir-7650, mmu-mir-7651, mmu-mir-7652, mmu-mir-7654, mmu-mir-7655, mmu-mir-7663, mmu-mir-7665, mmu-mir-7669, mmu-mir-7670, mmu-mir-7672, mmu-mir-7674, mmu-mir-7675, mmu-mir-7682, mmu-mir-7a-1,
mmu-mir-8092, mmu-mir-8094, mmu-mir-8097, mmu-mir-8098, mmu-mir-8101, mmu-mir-8102, mmu-mir-8108, mmu-mir-8112, mmu-mir-8114, mmu-mir-877, mmu-mir-98
